# divalent metal ion transport

Organism: Homo sapiens
Source: miEAA, miRPathDB GO Biological process mature

microRNAs (6):
- hsa-miR-126-3p
- hsa-miR-196b-5p
- hsa-miR-205-5p
- hsa-miR-206
- hsa-miR-3186-3p
- hsa-miR-4450
